Gene list: Broad-based gait
Species: Homo sapiens
Database: Enrichr library DisGeNET
Set type: genes associated with a disease
Resource: https://www.disgenet.org

Genes (33):
- AP5Z1 (adaptor related protein complex 5 subunit zeta 1)
- CUL4B (cullin 4B)
- KMT2A (lysine methyltransferase 2A)
- LMNA (lamin A/C)
- PEX5 (peroxisomal biogenesis factor 5)
- SHANK3 (SH3 and multiple ankyrin repeat domains 3)
- TRPV4 (transient receptor potential cation channel subfamily V member 4)
- FLVCR1 (FLVCR choline and heme transporter 1)
- SATB2 (SATB homeobox 2)
- CERT1 (ceramide transporter 1)
- ADGRG1 (adhesion G protein-coupled receptor G1)
- TRIM2 (tripartite motif containing 2)
- DNAJC12 (DnaJ heat shock protein family (Hsp40) member C12)
- TTN (titin)
- XRCC4 (X-ray repair cross complementing 4)
- TBP (TATA-box binding protein)
- TPP1 (tripeptidyl peptidase 1)
- PIEZO2 (piezo type mechanosensitive ion channel component 2)
- ZMPSTE24 (zinc metallopeptidase STE24)
- UBE3A (ubiquitin protein ligase E3A)
- CCDC88C (coiled-coil and HOOK domain protein 88C)
- ATCAY (ATCAY kinesin light chain interacting caytaxin)
- MYOT (myotilin)
- EBF3 (EBF transcription factor 3)
- HSD17B10 (hydroxysteroid 17-beta dehydrogenase 10)
- UROC1 (urocanate hydratase 1)
- SMS (spermine synthase)
- HACE1 (HECT domain and ankyrin repeat containing E3 ubiquitin protein ligase 1)
- TTN-AS1 (TTN antisense RNA 1)
- PIGL (phosphatidylinositol glycan anchor biosynthesis class L)
- PPM1D (protein phosphatase, Mg2+/Mn2+ dependent 1D)
- CAD (carbamoyl-phosphate synthetase 2, aspartate transcarbamylase, and dihydroorotase)
- VLDLR (very low density lipoprotein receptor)
